# PLK3

Organism: Homo sapiens
Source: Harmonizome dataset KEA Substrates of Kinases
Set type: kinase
Association: substrate-kinase associations from low-throughput or high-throughput phosphoproteomics data
Measurement: association by data aggregation

polo-like kinase 3. Cytokine-inducible kinase is a putative serine/threonine kinase. CNK contains both a catalytic domain and a putative regulatory domain. It may play a role in regulation of cell cycle progression and tumorigenesis. [provided by RefSeq, Jul 2008] (NCBI Entrez Gene Database, 1263)

Genes (19):
ATF2, BCL2L1, CALU, CCNB1, CDC25A, CDC25C, CHEK2, HIF1A, HSP90AB1, JUN, MAPK1, NPM1, PTEN, SNCA, SNCB, TOP2A, TP53, VRK1, YWHAE

Link: http://www.ncbi.nlm.nih.gov/gene/1263
